# Lewy Body Disease

Organism: Homo sapiens
Source: DisGeNET, curated associations
Class: Disease or Syndrome

Associated genes (22):
- SNCA (synuclein alpha): score 0.80; CTD, GENOMICS_ENGLAND, UNIPROT; 3 papers
- SNCB (synuclein beta): score 0.70; CTD, GENOMICS_ENGLAND; 1 papers
- GBA1 (glucosylceramidase beta 1): score 0.50; CTD; 1 papers
- TH (tyrosine hydroxylase): score 0.33; CTD; 1 papers
- GFAP (glial fibrillary acidic protein): score 0.32; CTD; 1 papers
- NGF (nerve growth factor): score 0.32; CTD; 1 papers
- EDN1 (endothelin 1): score 0.31; CTD; 1 papers
- ENO2 (enolase 2): score 0.31; CTD; 1 papers
- IGF2 (insulin like growth factor 2): score 0.31; CTD; 1 papers
- SOD2 (superoxide dismutase 2): score 0.31; CTD; 1 papers
- AGER (advanced glycosylation end-product specific receptor): score 0.30; CTD; 1 papers
- AIF1 (allograft inflammatory factor 1): score 0.30; CTD; 1 papers
- IGF1R (insulin like growth factor 1 receptor): score 0.30; CTD; 1 papers
- IGF2R (insulin like growth factor 2 receptor): score 0.30; CTD; 1 papers
- INS (insulin): score 0.30; CTD; 1 papers
- INSR (insulin receptor): score 0.30; CTD; 1 papers
- MAG (myelin associated glycoprotein): score 0.30; CTD; 1 papers
- MAP2 (microtubule associated protein 2): score 0.30; CTD; 1 papers
- NTRK1 (neurotrophic receptor tyrosine kinase 1): score 0.30; CTD; 1 papers
- NTRK2 (neurotrophic receptor tyrosine kinase 2): score 0.30; CTD; 1 papers
- BECN1 (beclin 1): score 0.30; CTD; 1 papers
- PPARGC1A (PPARG coactivator 1 alpha): score 0.30; CTD; 1 papers

UMLS: C0752347
